Organism: Homo sapiens
Source: miEAA, miRTarBase mature

microRNAs (2):
hsa-miR-107 hsa-miR-1226-3p

microRNA set: ZDHHC4
